GO term: aromatase activity
Species: Rattus norvegicus
Database: Gene Ontology annotations
Description: Catalysis of the reaction: 3 O2 + 3 reduced [NADPH--hemoprotein reductase] + testosterone = 17beta-estradiol + formate + 4 H+ + 4 H2O + 3 oxidized [NADPH--hemoprotein reductase]. Also converts androst-4-ene-3,17-dione into estrone.
Identifier: GO:0070330
Parent terms: is a oxidoreductase activity, acting on paired donors, with incorporation or reduction of molecular oxygen, reduced flavin or flavoprotein as one donor, and incorporation of one atom of oxygen
Aspect: molecular function
Evidence codes: IBA biological aspect of ancestor; IDA direct assay; IEA electronic annotation; ISO sequence orthology

Genes annotated directly (2):
- Cyp19a1 (cytochrome P450, family 19, subfamily a, polypeptide 1): enables, IDA PMID:16269516; IEA; IBA; ISO
- Cyp2d1 (cytochrome P450, family 2, subfamily d, polypeptide 1): enables, ISO

Shown not to apply (1):
- Cyp2d1 : enables, ISO
